Organism: Mus musculus
Source: miEAA, miRWalk GO mature

microRNAs (38):
mmu-miR-27b-3p mmu-miR-223-3p mmu-miR-194-5p mmu-miR-19b-3p mmu-miR-708-5p mmu-miR-96-5p mmu-miR-149-5p mmu-miR-125b-5p mmu-let-7b-5p mmu-miR-9-5p mmu-miR-451a mmu-miR-466h-5p mmu-miR-34b-5p mmu-miR-541-5p mmu-miR-124-3p mmu-miR-324-3p mmu-miR-326-3p mmu-miR-15a-5p mmu-miR-425-5p mmu-let-7d-5p mmu-miR-30e-5p mmu-miR-128-3p mmu-miR-181a-5p mmu-miR-26a-5p mmu-miR-7b-5p
mmu-miR-24-3p mmu-miR-324-5p mmu-miR-136-5p mmu-miR-17-5p mmu-miR-150-5p mmu-miR-503-5p mmu-miR-31-5p mmu-miR-184-3p mmu-miR-340-5p mmu-miR-297a-5p mmu-miR-362-5p mmu-miR-301b-3p mmu-miR-758-3p

microRNA set: GO0004930 g protein coupled receptor activity
